Organism: Homo sapiens
Source: ChEA3 tissue library, endocrine glands
Content: genes co-expressed with the factor in samples of this tissue

Co-expressed genes (300):
CTD-2540L5.9, MTND5P26, NEU1, ZNF35, MTND4P32, PPP1R15A, TAF9, RP11-18B3.2, WDR49, ZBTB11, SOCS4, USP36, HIF1A, MAGEA2, RLF, NUFIP2, ADAM20, TMEM38B, MARK2P8, HMGB1P14, GEM, LAMP2, RELT, LCORL, NUP58,
MIPEPP1, CHD1, KYAT1, M6PR, ADCY10, AMD1, ODC1, AC002075.3, ADAM21, OR2W6P, ZNF670, RP11-393I2.2, MAGEA2B, ZNF473, LSMEM1, COX6A1P2, RNF114, ILRUN, ADM, CTBP2P8, RAB8B, CBX5P1, DYRK3, RP4-814D15.1, PAQR3,
POLR3D, GLA, CELF1, KPNA4, IFRD1, RPL7AP65, MAGEA3, CBL, CTD-2114J12.1, RALGAPA1P1, KLHL15, ARL5B, PPM1AP1, CTD-2561J22.2, GPR3, PVR, RBM15, RASAL2, CHRM4, RPL21P121, NCR3LG1, ADNP2, YWHAG, MAP3K19, RP11-235P11.1,
ELL, SIRT1, PNP, ZNF695, GPC5, MIMS1, AC004980.10, C9orf153, SGPP1, HES4, HACD2, TFAP2E, HDGFL1, RBM24, SLC7A5P2, ZNF887P, ULBP3, SLC19A2, RP11-529H22.1, CTD-2410N18.5, THAP12P3, MEX3B, OR2B2, FOXD1, NFIL3,
CDK2, OVGP1, ETF1, TRMT61A, RRAGD, AC009022.1, SHOX2, MTCYBP32, SCML1, ZNF654, VGF, GAD2, C2orf66, MAFG, ATG14, MCM7, ZNF680P1, ZNF844, B3GNT5, SEC61A2, TFRC, GPNMB, MTATP6P19, MXD1, SRP72P2,
ZFYVE1, ZNF367, CLCF1, CCNT1, SMCR8, LRTM3, FTH1P15, RPS2P1, RP11-753G20.2, KLHL26, ZNF317, CSAG1, MIA, OR2L1P, RCOR1, CSAG4, PI4K2A, PUM1, FBXO33, OCLM, GNL2, PTGS2, CDK5R1, PPT1, RRN3,
AOC2, PLD6, LRRC66, TET3, ATAD2, RP11-392O18.2, MYSM1, PPM1D, ZSCAN20, TRPM7, EIF5A2, C4orf46, LYPD1, RP11-330M2.4, TOR1B, ALKBH1, RBL1, TNFSF9, KLHL11, YES1, SNAPC1, SLC3A2, ZNF625-ZNF20, MAGEC2, RP11-14I17.1,
SLC7A5P1, TLCD3A, RP11-575G13.2, GAPVD1, RP11-767N6.2, AKAP17BP, RP11-536L3.4, RBM27, VCX3B, ARHGAP5, E2F1, TUBB2A, ZNF433, WDR47, FEM1C, EAF1, ZBTB34, PLSCR2, RP11-156P1.2, CEND1, TUFT1, ELK1, SRFBP1, OSTM1, LINGO3,
ZNF441, OR2B6, TEX10, SLC6A8, MAGEA12, NUP153, NFKBIB, ZNF300, HASPIN, DLX2, TAF4B, DOHH, WNT16, CDKN2AIP, PSEN1, LIN54, ONECUT2, SAR1A, FERMT2, CYCS, MFAP3, RP11-1070B7.2, EZH2, RP11-1070B7.3, RP11-737O24.3,
FANCB, MAP7D2, RHEB, GUCY2F, HEXB, SDCBP, CYP7A1, CDC25A, HEPACAM2, MTPN, MTCO3P19, ATP6V1D, PPP2R2A, PLEKHF2, ZNF207, GNG12, ATP6V0D1, SLC16A1, RP11-272L13.4, RP11-757C15.4, CFHR3, PAICSP1, ERF, YOD1, XRCC3,
TRPC4, RPS26P6, VPS18, RP11-30H9.1, ZNF57, KRT18P54, PEA15, RRAGC, FOXN2, FRAT2, RP11-59E19.3, HELLS, CABLES2, AC073091.2, UBR4, MARK2P17, NEMP1, ZNF280A, THAP1, SLC35A2, RP11-201O14.1, PAGE2, OR2W2P, RAD17P2, DNTTIP2,
TMPRSS15, MEX3D, NPAT, CTD-2102P23.1, ZFYVE26, STRIP2, RPL23AP30, SPATA31F1, RBBP5, RP3-406C18.2, MEX3C, EIF4A2P2, SIX4, PAGE5, KCTD7, TMED7-TICAM2, ZNF324, INSYN2A, HAUS2, SLC39A14, TMBIM6, GCNT7, AL022344.2, ZNF281, SPMIP2

Transcription factor: ZNF878 (zinc finger protein 878)
